Influenza A virus (A/Malaya/302/1954(H1N1)): curated Gene Ontology annotations
Source: UniProt-GOA
Evidence codes: ISS sequence or structural similarity

symbiont-mediated suppression of host cytoplasmic pattern recognition receptor signaling pathway via inhibition of MAVS activity (biological process, GO:0039545)
- PB1 (Protein PB1-F2): involved in, ISS

host cell cytoplasm (cellular component, GO:0030430)
- PA (Protein PA-X): located in, ISS

host cell nucleus (cellular component, GO:0042025)
- PA: located in, ISS
